# HPS4

Organism: Homo sapiens
Source: miEAA, NPInter mature

microRNAs (6):
hsa-miR-377-3p, hsa-miR-7153-5p, hsa-miR-1180-3p, hsa-miR-1306-3p, hsa-miR-146b-5p, hsa-miR-146a-3p
